Disease: Idiopathic Basal Ganglia Calcification 10
Species: Homo sapiens
Database: Rat Genome Database disease ontology annotations
Description: This disease is a progressive neurologic disorder characterized by motor dysfunction, speech impairment, and impaired cognition. It is caused by homozygous or compound heterozygous mutation in the mitochondrial cytidine monophosphate (UMP-CMP) kinase-2 gene (CMPK2) on chromosome 2p25.
Identifier: DOID:9009265
Synonyms: Basal ganglia calcification, idiopathic, 10, autosomal recessive; IBGC10
Parent terms: is a basal ganglia calcification
Evidence codes: IAGP association of genotype and phenotype

Genes annotated directly (1):
- CMPK2 (cytidine/uridine monophosphate kinase 2): IAGP from ClinVar; IAGP from OMIM; IAGP from ClinVar PMID:25741868
